# SNAI3-AS1

Organism: Homo sapiens
Source: Enrichr library lncHUB lncRNA Co-Expression
Set type: genes whose expression correlates most with the named gene across public RNA-seq samples
Resource: https://amp.pharm.mssm.edu/lnchub/

Genes (100):
ACYP2, ANKRD24, AP1M1, APBB1, ARHGDIG, ARMC5, ATP6V0A1, ATP6V1G2, B4GAT1, BRICD5, BRSK1, BSN, C16orf86, C19orf25, CA11, CALM3, CAMK1, CCDC106, CD99L2, CDIP1, CELF5, CEND1, CFAP410, CPLX1, CUEDC2,
CYP46A1, DEAF1, DEXI, DLG4, DMAP1, EID2B, ELP6, FAM228B, FBXL9P, FBXO44, GNPTG, GRK4, HABP4, HCN2, HSD11B1L, JPH3, KNDC1, LMF1, LSS, MAP1A, MAST3, MBD3, MBLAC1, MMAB, MVD,
NAP1L3, NDUFS7, NICN1, NKIRAS1, OGG1, OPRL1, PDE2A, PDXP, PDZD4, PHYHIP, PIN1, PNMA8B, POMT1, PPP1R3F, PRKAR1B, PRRT1, RAB3A, RNASEH2C, SAT2, SCAMP5, SCARB1, SEMA6B, SERP2, SIRT4, SLC12A5,
SNAP91, SNCB, SPRN, ST3GAL3, STKLD1, STMN3, STOML1, STX1B, SV2A, SYN1, SYNGR1, TBC1D13, TBKBP1, TCF25, TMEM175, TMEM240, TRAPPC2L, TSPAN7, TUBB4A, TXN2, UCK1, VAMP2, VPS9D1, WBP2, ZNF821
